lactase activity
Mus musculus, Gene Ontology annotations

Catalysis of the reaction: lactose + H2O = D-glucose + D-galactose.

Identifier: GO:0000016
Synonyms: lactose galactohydrolase activity
Parent terms: is a hydrolase activity, hydrolyzing O-glycosyl compounds
Aspect: molecular function
Evidence codes: IBA biological aspect of ancestor; IEA electronic annotation; ISO sequence orthology

Genes annotated directly (1):
- Lct (lactase): enables, IEA; IBA; ISO
